Organism: Xenopus tropicalis
Source: Gene Ontology annotations
Aspect: molecular function
Evidence codes: IBA biological aspect of ancestor

Genes annotated directly: enables, IBA (6):
abhd4 abhd5 abhd8 lpcat1 lpcat2 lpcat4

Further genes annotated to more specific terms (6):
- lclat1 (lysocardiolipin acyltransferase 1)
- agpat1 (1-acylglycerol-3-phosphate O-acyltransferase 1)
- agpat4 (1-acylglycerol-3-phosphate O-acyltransferase 4)
- agpat3 (1-acylglycerol-3-phosphate O-acyltransferase 3)
- agpat5 (1-acylglycerol-3-phosphate O-acyltransferase 5)
- agpat2 (1-acylglycerol-3-phosphate O-acyltransferase 2)

GO term: lysophosphatidic acid acyltransferase activity
Catalysis of the transfer of acyl groups from an acyl-CoA to lysophosphatidic acid to form phosphatidic acid.
Identifier: GO:0042171
Synonyms: LPAAT activity
Parent terms: is a lysophospholipid acyltransferase activity
Child terms with annotated genes: 1-acylglycerol-3-phosphate O-acyltransferase activity (7)
